Organism: Homo sapiens
Source: Rat Genome Database disease ontology annotations
Evidence codes: IAGP association of genotype and phenotype

Genes annotated directly (1):
- RHOH (ras homolog family member H): IAGP from ClinVar; IAGP from OMIM; IAGP from ClinVar PMID:25741868; 1 more

Disease: immunodeficiency 129
A T cell deficiency that is characterized by recurrent bacterial, viral, and fungal infections beginning in the first or second decades of life and that has material basis in homozygous mutation in the RHOH gene on chromosome 4p14.
Identifier: DOID:0061094
Synonyms: epidermodysplasia verruciformis 4; epidermodysplasia verruciformis, susceptibility to, 4; EV4; IMD129
Parent terms: is a T cell deficiency; is a epidermodysplasia verruciformis
